resistance to chemicals: increased (L-histidine)
Saccharomyces cerevisiae S288C, Saccharomyces Genome Database phenotype annotations

Parent terms: is a resistance to chemicals: increased

Genes whose perturbation gives this phenotype (4):
- PTR3 (Ptr3p): null, classical genetics, toxic level of histidine for WT PMID:11154269
- SSY1 (Ssy1p): null, classical genetics, toxic level of histidine for WT PMID:11154269
- CHS5 (Chs5p): null, classical genetics, significant increase in resistance to toxic concentrations of L-histidine PMID:33978245
- SSY5 (Ssy5p): null, classical genetics, toxic level of histidine for WT PMID:11154269
